GO term: response to melanocyte-stimulating hormone
Species: Gallus gallus
Database: Gene Ontology annotations
Description: Any process that results in a change in state or activity of a cell or an organism (in terms of movement, secretion, enzyme production, gene expression, etc.) as a result of a melanocyte-stimulating hormone stimulus. The binding of any one of three melanocyte-stimulating hormones causes dispersal of melanosomes in melanophores of poikilothermic vertebrates.
Identifier: GO:1990680
Synonyms: response to MSH
Parent terms: is a response to peptide hormone
Aspect: biological process
Evidence codes: IEA electronic annotation

Genes annotated directly (1):
- POMC (proopiomelanocortin): involved in, IEA
